Organism: Danio rerio
Source: FishEnrichr library GO Biological Process 2018
Set type: genes annotated to a Gene Ontology biological process

Genes (30):
prkn arih1l si:ch211-284e13 clu LOC558876 rnf19a si:ch211-212k18 rnf217 trib1 LOC100333926 si:ch211-278j3 trib2 arih1 rnf19b wu:fj30f06 klhl40b trib3 rnf144ab si:ch1073-440b2 stub1 rnf14 lonrf1 arih2 rnf144b klhl40a
ankib1b sirt2 ankib1a rnf144aa LOC794117

Gene list: positive regulation of proteasomal ubiquitin-dependent protein catabolic process (GO:0032436)
